microRNA set: NONHSAG039358
Species: Homo sapiens
Database: miEAA, NPInter mature

microRNAs (11):
hsa-miR-106a-3p, hsa-miR-526b-3p, hsa-miR-519d-3p, hsa-miR-20b-3p, hsa-miR-499a-3p, hsa-miR-93-3p, hsa-miR-208a-3p, hsa-miR-431-5p, hsa-miR-208b-3p, hsa-miR-106b-3p, hsa-miR-488-3p
